Disease: osteogenesis imperfecta type 16
Species: Homo sapiens
Database: Rat Genome Database disease ontology annotations
Description: An osteogenesis imperfecta that has material basis in contiguous gene deletion on chromosome 11p11.
Identifier: DOID:0110345
Synonyms: chromosome 11p11.2 deletion syndrome 91.3-KB; OI16; osteogenesis imperfecta type XVI
Parent terms: is a osteogenesis imperfecta
Evidence codes: IAGP association of genotype and phenotype

Genes annotated directly (1):
- CREB3L1 (cAMP responsive element binding protein 3 like 1): IAGP from ClinVar; IAGP from OMIM; IAGP from ClinVar PMID:24033266; 2 more
